Gene set: neural plate development
Species: Danio rerio
Database: FishEnrichr library Phenotype GeneRIF Predicted zscore
Set type: genes predicted for the term from their co-expression with genes already linked to it

Genes (115):
actl6a, ajuba, akap12b, alcamb, amotl2a, apela, arf1, asb11, bmp2b, bms1, ccnd1, cdc25b, cdc6, cdt1, cdx4, cers2b, chd7, crabp2b, ctcf, ctnna1, cyp26a1, ddx27, ddx39ab, ddx46, dkc1,
dld, dtl, dvl2, efnb2b, eftud2, elavl1a, ephb4b, esco2, etv4, ezh2, fbl, fgf3, fgfr1a, foxa3, foxi1, fzd7a, fzd7b, gar1, gata6, gpc4, gsc, gspt1l, hcfc1a, hdac1, her1,
her7, hes3, hes6, hspb1, id1, igf2bp1, irx7, ism1, kri1, lama1, lamb1a, lfng, lft1, metap2b, msgn1, mych, myf5, ncaph, nog1, nom1, nop10, nucleolin, nusap1, otx2a, panx1a,
pes1, pnn, prim1, rac1a, racgap1, rad21a, rarab, rbmx, ror2, ruvbl2, ryk, sae1, sall4, selenoh, sfrp1a, slc43a1a, smad5, smarca4a, smarcc1a, smo, snai1a, snu13b, sox11b, sox3, ssrp1a,
stm, tbx16, tbxta, tdgf1, tp53, ttk, uhrf1, vangl2, vox, vrtn, wls, wnt5b, wnt8a, yap1, ybx1
